lipoprotein lipase activity
Gallus gallus, Gene Ontology annotations

Catalysis of the reaction: triacylglycerol + H2O = diacylglycerol + a carboxylate, where the triacylglycerol is part of a lipoprotein. May also hydrolyze diacylglycerol and phospholipids present in lipoproteins.

Identifier: GO:0004465
Parent terms: is a triacylglycerol lipase activity
Aspect: molecular function
Evidence codes: IBA biological aspect of ancestor; IEA electronic annotation; ISS sequence or structural similarity

Genes annotated directly (2):
- LIPG (lipase G, endothelial type): enables, IEA; IBA
- LPL (lipoprotein lipase): enables, IEA; ISS; IBA

Genes annotated directly: enables, IBA (5):
- PNLIPRP1 (pancreatic lipase related protein 1)
- PNLIPRP3 (pancreatic lipase related protein 3)
- DAGLA (diacylglycerol lipase alpha)
- LOC771362 (pancreatic triacylglycerol lipase-like)
- LIPC (lipase C, hepatic type)
